FADS1 (Homo sapiens): relations recorded in curated interaction databases

FADS1 interacts with ABCA6 (BioGRID) [PMID 33961781]; ASPSCR1 (IntAct/BioGRID) [PMID 28514442]; ATP13A3 (BioGRID) [PMID 33961781]; AVPR2 (BioGRID) [PMID 33961781]; B3GALT5 (BioGRID) [PMID 33961781]; BACE2 (BioGRID) [PMID 33961781]; BSCL2 (BioGRID) [PMID 33961781]; CCDC22 (IntAct/BioGRID) [PMID 26496610]; CD63 (BioGRID) [PMID 33961781]; CD80 (BioGRID) [PMID 33961781]; CDC42 (BioGRID) [PMID 31871319]; CMKLR1 (BioGRID) [PMID 33961781]; CXCR4 (BioGRID) [PMID 33961781]; DHCR7 (IntAct/BioGRID) [PMID 17353931]; EIF3G (BioGRID) [PMID 35271311]; FAM20C (BioGRID) [PMID 32149426]; FGFR1 (IntAct) [PMID 34591642]; FPR1 (BioGRID) [PMID 33961781]; GABRE (IntAct/BioGRID) [PMID 26186194, 28514442, 33961781]; GCGR (BioGRID) [PMID 33961781]; GPR17 (BioGRID) [PMID 33961781]; GPR182 (BioGRID) [PMID 33961781]; GPR21 (IntAct/BioGRID) [PMID 28514442, 33961781]; GRPR (IntAct/BioGRID) [PMID 28514442, 33961781]; H4C1 (BioGRID) [PMID 30804502].
FADS1 interacts with H4C11 (BioGRID) [PMID 30804502]; H4C12 (BioGRID) [PMID 30804502]; H4C13 (BioGRID) [PMID 30804502]; H4C14 (BioGRID) [PMID 30804502]; H4C15 (BioGRID) [PMID 30804502]; H4C16 (BioGRID) [PMID 30804502]; H4C2 (BioGRID) [PMID 30804502]; H4C3 (BioGRID) [PMID 30804502]; H4C4 (BioGRID) [PMID 30804502]; H4C5 (BioGRID) [PMID 30804502]; H4C6 (BioGRID) [PMID 30804502]; H4C8 (BioGRID) [PMID 30804502]; H4C9 (BioGRID) [PMID 30804502]; HARS2 (BioGRID) [PMID 33961781]; HCRTR2 (BioGRID) [PMID 33961781]; HTR2C (IntAct/BioGRID) [PMID 28514442, 33961781]; IL17RC (IntAct/BioGRID) [PMID 28514442, 33961781]; KCNA2 (BioGRID) [PMID 33961781]; LMBR1L (BioGRID) [PMID 31073040]; LRRK2 (IntAct) [PMID 31046837]; MAP1LC3B (BioGRID) [PMID 33545068]; MS4A15 (BioGRID) [PMID 33961781]; MYC (BioGRID) [PMID 36424410]; NKAIN1 (BioGRID) [PMID 33961781]; NPLOC4 (BioGRID) [PMID 33961781].
FADS1 interacts with OPRL1 (BioGRID) [PMID 33961781]; OR2M7 (BioGRID) [PMID 33961781]; PAAF1 (IntAct/BioGRID) [PMID 17353931]; PARP1 (BioGRID) [PMID 35013556]; PLD3 (BioGRID) [PMID 35007762]; PLEKHA4 (BioGRID) [PMID 31091453]; PRKN (BioGRID) [PMID 35256949]; PSEN1 (IntAct/BioGRID) [PMID 25959826]; PTCHD3 (BioGRID) [PMID 33961781]; PTH1R (IntAct/BioGRID) [PMID 26186194, 28514442]; RAC2 (BioGRID) [PMID 31871319]; RHOA (BioGRID) [PMID 31871319]; RHOBTB2 (BioGRID) [PMID 31871319]; RHOD (BioGRID) [PMID 31871319]; RHOF (BioGRID) [PMID 31871319]; RHOH (BioGRID) [PMID 31871319]; RHOJ (BioGRID) [PMID 31871319]; RHOU (BioGRID) [PMID 31871319]; RHOV (BioGRID) [PMID 31871319]; RND2 (BioGRID) [PMID 31871319]; RNF181 (IntAct/BioGRID) [PMID 28514442, 33961781]; RNF4 (BioGRID) [PMID 29180619]; SIRT2 (IntAct/BioGRID) [PMID 26186194, 28514442, 33961781]; SLC18A1 (IntAct/BioGRID) [PMID 28514442, 33961781]; SLC22A2 (BioGRID) [PMID 33961781].
FADS1 interacts with SLC22A4 (BioGRID) [PMID 33961781]; SLC24A3 (BioGRID) [PMID 33961781]; SLC39A12 (IntAct/BioGRID) [PMID 28514442, 33961781]; SLC5A4 (BioGRID) [PMID 33961781]; SLC5A6 (BioGRID) [PMID 33961781]; SLC7A8 (BioGRID) [PMID 33961781]; SV2A (BioGRID) [PMID 33961781]; TACR1 (IntAct/BioGRID) [PMID 28514442, 33961781]; TAX1BP1 (BioGRID) [PMID 33545068]; TMCO3 (IntAct/BioGRID) [PMID 28514442, 33961781]; TMEM63C (BioGRID) [PMID 33961781]; TOLLIP (BioGRID) [PMID 33545068]; TRIM25 (BioGRID) [PMID 29117863]; TRIM67 (BioGRID) [PMID 36215168]; TSPAN15 (BioGRID) [PMID 33961781]; TTYH1 (BioGRID) [PMID 33961781]; UQCC1 (IntAct/BioGRID) [PMID 28514442, 33961781]; VMP1 (IntAct/BioGRID) [PMID 30833792]; VSTM1 (BioGRID) [PMID 33961781]; XRN1 (BioGRID) [PMID 15231747]; ZDHHC12 (BioGRID) [PMID 33961781].